microRNA set: regulation of inclusion body assembly
Species: Homo sapiens
Database: miEAA, miRPathDB GO Biological process mature

microRNAs (2):
hsa-miR-6788-3p, hsa-miR-484
